microRNA set: GO0034626 fatty acid elongation polyunsaturated fatty acid
Species: Mus musculus
Database: miEAA, miRWalk GO mature

microRNAs (10):
mmu-miR-190a-5p, mmu-miR-340-5p, mmu-miR-181a-5p, mmu-miR-297a-5p, mmu-miR-15a-5p, mmu-miR-136-5p, mmu-miR-425-5p, mmu-miR-9-5p, mmu-miR-149-5p, mmu-miR-219a-5p
